Organism: Rattus norvegicus
Source: Gene Ontology annotations
Aspect: molecular function
Evidence codes: EXP inferred from experiment; IEA electronic annotation; ISO sequence orthology; ISS sequence or structural similarity

Genes annotated directly (8):
- Ces1e (carboxylesterase 1E): enables, EXP PMID:12230550; IEA
- Ces2e (carboxylesterase 2E): enables, EXP PMID:12230550; IEA
- Ces2c (carboxylesterase 2C): enables, IEA
- Ces1d (carboxylesterase 1D): enables, EXP PMID:12230550; IEA
- Ces1f (carboxylesterase 1F): enables, EXP PMID:12230550; IEA
- Pnlip (pancreatic lipase): enables, ISS; IEA; ISO
- Ces2a (carboxylesterase 2A): enables, EXP PMID:12230550; IEA
- Lipe (lipase E, hormone sensitive type): enables, EXP PMID:9162045; IEA; ISO

GO term: all-trans-retinyl-palmitate hydrolase, all-trans-retinol forming activity
Catalysis of the reaction: all-trans-retinyl palmitate + H2O = all-trans-retinol + H+ + palmitate.
Identifier: GO:0047376
Parent terms: is a retinyl-palmitate esterase activity
